Organism: Mus musculus
Source: MSigDB 2026.2.Mm, GO biological process

Members (29):
- Pparg (peroxisome proliferator activated receptor gamma)
- Abca8a (ATP-binding cassette, sub-family A member 8a)
- Pltp (phospholipid transfer protein)
- Ptch1 (patched 1)
- Apoa1 (apolipoprotein A-I)
- Sirt1 (sirtuin 1)
- Abca3 (ATP-binding cassette, sub-family A member 3)
- Ces1e (carboxylesterase 1E)
- Gps2 (G protein pathway suppressor 2)
- Abcg4 (ATP binding cassette subfamily G member 4)
- Eepd1 (endonuclease/exonuclease/phosphatase family domain containing 1)
- Zdhhc8 (zinc finger, DHHC domain containing 8)
- Nfkb1 (nuclear factor of kappa light polypeptide gene enhancer in B cells 1, p105)
- Pon1 (paraoxonase 1)
- Ces1f (carboxylesterase 1F)
- Nr1h2 (nuclear receptor subfamily 1, group H, member 2)
- Abca7 (ATP-binding cassette, sub-family A member 7)
- Abcg1 (ATP binding cassette subfamily G member 1)
- Lrp1 (low density lipoprotein receptor-related protein 1)
- Adipoq (adiponectin, C1Q and collagen domain containing)
- Ces1a (carboxylesterase 1A)
- Cav1 (caveolin 1, caveolae protein)
- Abca12 (ATP-binding cassette, sub-family A member 12)
- Apoe (apolipoprotein E)
- Abca8b (ATP-binding cassette, sub-family A member 8b)
- Trem2 (triggering receptor expressed on myeloid cells 2)
- Nr1h3 (nuclear receptor subfamily 1, group H, member 3)
- Abca1 (ATP-binding cassette, sub-family A member 1)
- Ces1g (carboxylesterase 1G)

Gene list: GOBP_POSITIVE_REGULATION_OF_CHOLESTEROL_EFFLUX
positive regulation of cholesterol efflux
Exact source: GO:0010875
